SWAP70 (Homo sapiens): relations recorded in MSigDB transcription factor motif sets

SWAP70 has its expression controlled by FOXF2; NR1H4; PBX1; SP1; SREBF1; TAL1; TCF3; TCF4; ZEB1.